Organism: Homo sapiens
Source: Human Phenotype Ontology gene annotations

Genes with this phenotype in their diseases (1):
- SLC4A4 (solute carrier family 4 member 4): autosomal recessive proximal renal tubular acidosis (OMIM:604278)

Further genes annotated to more specific terms (13):
- ATP6V1B1 (ATPase H+ transporting V1 subunit B1)
- CTNS (cystinosin, lysosomal cystine transporter)
- CUL3 (cullin 3)
- EHHADH (enoyl-CoA hydratase and 3-hydroxyacyl CoA dehydrogenase)
- GALT (galactose-1-phosphate uridylyltransferase)
- GATM (glycine amidinotransferase)
- KLHL3 (kelch like family member 3)
- NDUFAF6 (NADH:ubiquinone oxidoreductase complex assembly factor 6)
- NEUROG3 (neurogenin 3)
- SLC34A1 (solute carrier family 34 member 1)
- SLC4A1 (solute carrier family 4 member 1 (Diego blood group))
- WNK1 (WNK lysine deficient protein kinase 1)
- WNK4 (WNK lysine deficient protein kinase 4)

Phenotype: Hyperchloremic acidosis
Acidosis (pH less than 7.35) that develops with an increase in ionic chloride.
Identifier: HP:0001995
Parent terms: is a Acidosis
Child terms with annotated genes: Hyperchloremic metabolic acidosis (13)
